Organism: Homo sapiens
Source: ChEA3 tissue library, endocrine glands
Content: genes co-expressed with the factor in samples of this tissue

Co-expressed genes (300):
SLC38A8, RP11-548K12.4, TRPC3, NPAS4, RP11-561N12.5, KRTAP5-8, GAS2L2, HTR1B, ZSWIM5P2, ZSWIM5P1, GAGE10, MARK2P13, PTBP1P, PDX1, PLA2G2F, ESRRAP1, OR1G1, RP11-347H15.2, IMPDH1P6, PADI6, OR52B3P, AC005014.5, CTBP2P7, OR7E15P, RP11-546B8.6,
CTC-499B15.1, TMEM89, CTD-2126E3.5, SPMAP1, MROH3P, SLC22A12, OR6B1, ENO1P2, SPATA31D2P, SLAMF9, AZGP1P2, RP11-679I18.4, RP11-504E21.1, ZEB2P1, IFNA4, PPP1R26P5, RP11-366M4.8, REXO1L4P, PPP1R26P2, FAM166AP3, TAS2R62P, SMARCE1P5, TP53TG3E, RP11-694I15.7, TMCO5A,
VAX1, AADACL3, RP11-379K17.5, SPPL2C, PUDPP1, RP11-366M4.18, RP11-378I6.2, TSPY8, RP11-597A11.4, RP11-681L4.2, RP11-147B8.4, CFHR5, DUSP29, OR7E115P, RP11-85L21.5, ITM2BP1, TSPY3, ASNSP6, CCIN, RP11-126O22.6, VN1R76P, TSPY2, KRT8P47, TSPY10, OR8K5,
LL0XNC01-116E7.5, RP5-1059H15.1, OR51F3P, RPL31P52, LPCAT2BP, CTC-360J11.7, AC006466.5, CIMIP7, OR8D4, AC136616.1, GRID2IP, ATOH1, CLUHP5, SRIP1, OR10K1, RP11-368M16.10, RP11-108N13.1, COL6A4P2, AZGP1P1, CH17-13I23.2, SPATC1, AC084121.17, RIMKLBP1, OR13C9, OR4K14,
RPSAP62, AC092421.1, PYHIN5P, CTD-2267G17.2, C3P1, DUX4L34, CRISP1, KRT8P7, RP11-20B24.3, GUSBP10, FRG2LP, LMX1A, RP11-323I15.2, FAM194C, IL22RA2, C4orf50, PRB1, RP11-434C1.5, RFKP2, RP11-25C15.1, AK4P2, TRMT112P7, TBC1D3P6, CTD-3088G3.4, CYP4F34P,
RP11-1084J3.1, RP11-213G2.5, TSEN15P1, DUX4L46, KIF2B, OR3A2, HM190170.1, RBM22P5, RP11-348A7.1, RP11-384B12.3, SNRPFP2, KCNH4, TBX10, AC112198.1, UNC93A, RP11-306K13.1, SSX7, ABCD1P3, RP11-351I21.6, RP11-108B14.4, RP11-74E24.2, FAM166AP2, RP11-19G24.2, RP11-391J13.1, SLC25A5P6,
RP11-635O16.1, TUBB4BP5, FAM90A21P, IGFL1P1, RP11-160C18.4, FUNDC2P4, XXBAC-B476C20.10, IFNA16, MTND5P3, AC023274.6, CEND1P1, PIGZ, GS1-304P7.2, PPP2R2DP1, RP11-126O22.7, RP11-378J18.6, C1GALT1P3, CTD-2022H16.1, CCT4P1, AC087499.5, RPS5P2, PRAMEF5, USP17L7, RP11-83A24.1, OR5P1P,
CYP4F2, RP11-358N4.3, RP11-451O13.1, TRIM49D2, SDCBPP2, PFKFB1, CIMAP2, OR5AW1P, RP11-184C23.4, TRIM49D1, DUX4, RP11-163O19.3, AF131216.1, OR7E111P, RP11-96K14.1, AC027124.2, DNM1P48, RP11-67H24.1, OR2T11, AHCYP4, OR10G5P, RP11-44F14.4, MRPS21P8, CH507-154B10.3, MYF5,
PCMTD1P7, OR4C15, POM121L10P, RP11-3J11.1, MAFIP, ETV3L, RP11-807H22.6, PGC, DUX4L37, GARIN1A, RP11-536C10.11, H1-8, AFG3L2P1, CTD-2517O10.5, PDIA2, CHRM1, RP11-613H2.3, PTMAP1, TP53TG3C, RP11-744H18.1, SERBP1P3, CTB-50L17.2, CTD-2110K23.1, SCOCP1, HMGB3P5,
PPP6R2P1, RP11-548K12.3, SNX33P1, HMGA1P7, NLRP6, OLFM3, RP11-1325J9.1, SPDYE20P, RP11-9M16.3, OR7E140P, AC006987.6, RP11-690C23.4, RP11-331F4.1, ZSWIM5P3, DUSP8P2, RP11-71B7.1, LDHAL6DP, GUCY2GP, CYP2G2P, CTD-2224J9.7, ARMH1, RP11-9E13.4, LGALS16, CTD-2119L1.1, CCDC63,
OR7E4P, KCTD9P2, OR5B2, SSX6P, RP11-576C12.1, RP1-209B5.2, NPB, TERT, PPP1R10P1, RP11-287J9.1, HOXA2, USP17L8, C16orf90, LCE1E, MICD, NCAN, RP11-176H8.3, MGAT4D, CTA-292E10.7, RP11-173M1.5, OR7E126P, RP11-561O4.1, RPL21P24, RP11-407P15.2, UNC93B7,
ISX, ZNF815P, CEACAMP1, RP11-506H20.2, SSX4, SSX4B, USP17L20, RPL21P1, OPRL1, CLEC18B, RLBP1, DLK2, GOLGA6C, TP53TG3F, TEX19, NOX3, RPL34P6, CTD-2272G21.2, CNTNAP3P1, TUBG1P, GJC3, TBC1D29P, RP11-378J18.10, CRYGS, GLP2R

Transcription factor: SNAI3 (snail family transcriptional repressor 3)
